15257931-SuppTableB
Homo sapiens, Harmonizome dataset GeneSigDB Published Gene Signatures

Study: PMID:15257931
Link: http://genesigdb.org/genesigdb/signaturedetail.jsp?signatureId=15257931-SuppTableB
Set type: PubMedID
Association: gene-PubMedID associations by PubMedID of publication reporting gene signature
Measurement: association by data aggregation

Genes (40):
ABHD3, ANO1, ARHGAP29, ARHGEF4, BIRC7, C1QBP, CBFA2T3, CD44, CIAO3, CLIC5, DRAM1, DSC3, DYRK4, EPN2, EPOR, FBN2, FUCA1, H1-0, HMG20A, IDI1, KCNN1, MDK, MYO10, NOVA1, NRN1,
PCLO, PIK3C3, PRKCB, PTP4A3, PTPRK, RAG1, SDC2, SH3GLB2, TCFL5, TERF2, TNFRSF21, TNS1, TSPYL5, TUSC3, VGLL4
